# establishment of protein localization to chromatin

Organism: Homo sapiens
Source: Harmonizome dataset GO Biological Process Annotations 2023
Set type: biological process
Association: gene-biological process associations from curated gene annotations
Measurement: association by literature curation

The directed movement of a protein to a part of a chromosome that is organized into chromatin. (Gene Ontology, GO_0071169)

Genes (9):
CTCFL, H1-5, LRWD1, MACROH2A1, MACROH2A2, NIPBL, RUVBL2, SGF29, WBP2

Link: http://amigo.geneontology.org/amigo/term/GO_0071169
